Transcription factor: SIM2 (SIM bHLH transcription factor 2)
Species: Homo sapiens
Database: ChEA3 tissue library, osteoblast
Content: genes co-expressed with the factor in samples of this tissue

Co-expressed genes (300):
PKP3, SOST, YPEL1, FGF11, TPD52, APLN, ECEL1, KCNN1, C1QL1, RIMKLA, CDCA2, CASKIN1, CEP152, PODXL, PYGM, STK4, SNCB, EEF1A2, SLN, ZMYND8, LDHA, N4BP3, CKB, PGAM1, MARCHF3,
BCKDK, C2orf72, NRIP3, PDE4C, DARS1, MYBPC2, CLGN, ALDOC, KISS1R, DDX41, RBBP9, PGK1, GPI, CLEC9A, ATG9B, PTPN22, JAKMIP1, SMC2, TPI1, SLCO4A1, ZP1, CGB7, FIBCD1, SPAG4, HTR6,
HILPDA, VWA1, ESR2, ADRA2B, CDA, SYTL2, BNIP3, PAICS, F3, FAM162A, ACOT11, NLRP3P1, ADAMTS20, MYOM3, PPFIA4, KCNA7, MTBP, SLC8A3, GPR157, STC1, GJC2, CXorf65, PRKAA2, ATP1A3, BICDL2,
SLC6A4, RP1-152L7.5, ARFGEF3, RP11-599B13.9, SMS, PDK1, ENO2, GPR160, MUC13, DNER, DLX3, IGLON5, PTPRH, RET, CTB-60B18.17, DLX4, OR4D6, CFAP20DC, MSI2, PKIA, RP11-77P16.3, TAF9B, AK2, CPNE5, TMEM221,
CREG2, MTND2P19, OSCAR, GLYATL1, CIT, PLAT, HOXA3, HOXA4, KIAA1191, ISM2, ERO1A, SPATA31A3, KCNH3, LCE3D, EME1, PROCR, CA9, ALK, PFKFB4, SLAMF9, NTS, IL13RA2, CTB-60B18.15, RP1-229K20.5, ALDOA,
ZNF395, TREM1, FXYD6-FXYD2, BCL6B, OFD1P5Y, GRIN1, SLC2A5, CD1C, TPBGL, APOA4, ADTRP, PAQR9, NEMP1, SORD, KRT8P32, ECM1, CSPG5, PFKFB3, CTB-60B18.6, NTF4, UBA6, ADAM5, OR10W1, ATP2A3, ELFN2,
SPINT4, LHB, NEIL3, MROH4P, C12orf42, TP73, TEK, MT3, MPI, GYS1, CRPP1, RP11-641A6.8, FAM234B, BRD7P6, TUBA4A, IGLV5-45, SOD1P1, SYNPO, IL33, ELMOD1, RP11-441M10.1, DAW1, IQGAP3, CH17-13I23.2, RHCG,
CTB-60B18.22, MPP2, HOXA5, CRACR2B, MIMS1, IGSF9B, OR52E2, MYEOV, BCAN, TCAF2, PNOC, DHFR, HJURP, TMEM74B, SDAD1P4, GIPR, DLK1, FGL2, PCOLCE2, NUP210P1, RP11-169D4.4, RPL23AP28, PDGFB, ADPRHL1, B3GNT4,
NT5E, PLK4, OR1J4, ALOX15B, NUSAP1, LINC03040, LRRC10B, PLA2G2A, MEIOB, HLA-G, KIF11, FAM43B, TNNT1, FBXO5, ANO7, RP11-432I13.6, SERPINA1, AQP10, WFIKKN1, ITGA6, CNOT8, BAIAP3, S100B, GGT8P, OR4F4,
BNIP3L, GAS2L2, CDK1, C12orf56, CTB-60B18.10, FAM90A28P, STK35, TFR2, KRT8P47, NDRG1, GFRA2, CASP8, CTD-2267D19.7, NMNAT2, FER1L4, DHRS9, STAC2, JADE1, RAB8B, PLOD2, ENO1, EFNA3, ZGRF1, ENO3, KRT33B,
AC008694.3, RP11-491H9.4, RRM2, SLC2A1, NEURL1B, NUP155, ESYT3, MIS18BP1, MCHR1, PRPH, KRT18P56, RP11-155G14.5, LLPHP1, RP11-686N4.1, TSPY2, IPMK, COX6A2, ADCYAP1R1, PTPRF, CGB2, SPAG5, UNC119, NCAPG, TMEFF2, ANPEP,
SYNGR3, STAC, GLYATL2, FANCI, SLC16A1, KCTD11, CGB3, SYNE2, LXN, MGME1, RNF145, MMP10, GPER1, CCP110, DNMBP, GPR146, RERGL, MYPN, FANCD2, SIN3A, STAMBP, COL22A1, NPTX1, CDCP1, KNTC1
